Organism: Homo sapiens
Source: Harmonizome dataset GeneSigDB Published Gene Signatures
Set type: PubMedID
Association: gene-PubMedID associations by PubMedID of publication reporting gene signature
Measurement: association by data aggregation

Genes (25):
CD84, TMSB15A, SNHG15, GTF3C5, BEX2, PEX5, NOL11, MTURN, CD2, FAM110C, SETD2, KCNAB2, TRIM59, RUNX1, PTTG1IP, C5orf24, BTG3, CUX1, NKX3-1, JPT1, PACS2, CHFR, ELOVL5, GPR137B, LCK

Set: 20418243-SuppTable1c
Study: PMID:20418243
Link: http://genesigdb.org/genesigdb/signaturedetail.jsp?signatureId=20418243-SuppTable1c
